microRNA set: Rbfox1
Species: Mus musculus
Database: miEAA, miRTarBase mature

microRNAs (1):
mmu-miR-9-5p
